# GMP reductase complex

Organism: Bos taurus
Source: Gene Ontology annotations
Aspect: cellular component
Evidence codes: IEA electronic annotation

An oxidoreductase complex which is capable of GMP reductase activity. It catalyses the irreversible reaction: GMP + 2 H+ + NADPH => IMP + NADP+ + NH4.

Genes annotated directly (2):
- GMPR (guanosine monophosphate reductase): part of, IEA
- GMPR2 (guanosine monophosphate reductase 2): part of, IEA

Identifier: GO:1902560
Parent terms: is a oxidoreductase complex
